Relations of Homo sapiens LRP2BP in MSigDB transcription factor motif sets, through Pathway Commons

LRP2BP has its expression controlled by GFI1; HIF1A; MEF2A; NRF1; PCBP1; ZEB1.